Organism: Homo sapiens
Source: ChEA3 tissue library, heart
Content: genes co-expressed with the factor in samples of this tissue

Co-expressed genes (300):
ELP1, ZNF639, CIAO1, ADGRA3, KBTBD6, MAPK1, NUP54, SLC9A6, CCDC82, SNX14, KAT7, CDC73, AFTPH, PKN2, SLC11A2, FBXO30, SF3B1, CRLF3, SPAG16, VTA1, KATNBL1, ARGLU1, DYNC2I1, SNW1, CC2D2A,
CASD1, IRX3, PPP4R3A, RIOX2, ZDHHC17, UBE2H, PRDM5, CGGBP1, HERC2P9, MLLT3, ABHD13, WRNIP1, TMEM218, FMR1, TTC14, PCMTD2, WDR48, ZNF112, RB1CC1, CCNT2, VPS54, MARCHF6, SLC25A36, MARF1, ZNF350,
CDC14B, QTRT2, PNISR, POLR2M, DENND5B, ATL2, CEP128, BOD1L1, HNRNPH1, SMAD7, ZNF606, TIA1, EPM2AIP1, HP1BP3, THOC1, ETNK1, CTNNA2, DZIP3, PAN3, CCHCR1, PHF10, ZNF770, DDX17, ANKRD10, MAP3K7,
ZRANB2, APLF, ZNF584, RGL4, THAP12, TRMT13, LRRC40, AEBP2, SLC35D4, KBTBD2, NHLRC3, SLC25A40, LANCL1, DHX38, TMEM106B, SCRN3, CACTIN, NADK2, SEPSECS, STPG1, RSKR, SLC35E2A, CYP27C1, DNALI1, SUDS3,
POLG2, HSDL1, PRPF39, MSI2, SPIN1, DPY19L2P3, MTR, RBM27, PAN2, WASL, PRP4K, ZBTB26, ZNF84, ARHGAP12, ELMOD2, CPSF6, FAM199X, KMT5B, KXD1, ANP32A, ELFN1, NECTIN3, RUFY3, ANGEL2, SLC35E2B,
LEO1, STAMBP, SNRNP48, YOD1, TRPC1, KCTD3, FAN1, C2orf68, ACTR10, SLC25A38, TADA1, GMEB2, ZNF594, OTUD3, CUX2, NAPB, NIF3L1, RBAK, MAPK8, SLC14A2, ZNF177, CPT1C, MAP2K4, PJA2, PRMT3,
GUF1, HTN1, CLK4, GPBP1, OSBP2, STX11, SPATA33, RIMKLB, DDX6, FAM8A1, BMPR1A, SS18, RCOR3, ZNF12, ATF7IP, NCR3LG1, NUDT21, EPHA4, TBC1D1, MYBL1, OGT, RNF146, NAPEPLD, NUP58, U2SURP,
SIKE1, C5orf15, TRPV3, RP11-382A20.3, MOB1B, CMTR2, XPO1, RCBTB1, ABI2, ZFYVE16, SAXO6, AHSA2P, ICE2, KDM5A, BPTF, RSAD2, SMAD5, IFT88, PTBP2, RNF138, STT3B, C7orf25, EXOC5, PPP1R13B, PTPN6,
THUMPD1, UFL1, SUPT7L, RBMS1, B4GALNT2, MED17, EPC2, NFATC1, ARPP19, GOLIM4, CAPN7, LUC7L3, DIP2A, SYK, TRMT11, AFF4, RNF139, TESK2, NAA30, ARL14EP, ANKRD46, FAM227B, BSN, ZNF513, PACC1,
TMEM200C, IPO7, CARNMT1, ABHD1, DDHD2, SLC6A20, BLTP1, AKAP9, RGS2, NPHP3, MATR3, TOP2B, GCFC2, IKZF5, PEX13, PURB, ANP32E, PPP2CA, HOMER2, TRAPPC6B, ZNF542P, HOXA11, OLA1P3, OPRK1, ZKSCAN8,
RP11-437B10.1, PDIK1L, FAM186B, SACM1L, SH2D4B, LYPLA1, ZC2HC1A, MED19, ZNF239, EPHB6, CFI, ULK2, KLHL15, ZNF577, TRPM8, TAGAP, ELMOD1, ESPNL, AP1AR, RBM26, RNF19B, GP1BA, FOXJ3, SEPTIN10, ADAMTS7P3,
SMC5, NKTR, ZBTB10, SLC10A6, YTHDC1, LRAT, NAA16, POGK, C9orf72, TARBP2, YIPF6, CLDN12, HOOK3, CLDND1, DDX5, HNRNPR, ZNF251, SORCS2, SLAMF6, UBE3B, ZFP62, GOLGA6L9, MIA2, FANCL, RBL2

Transcription factor: CREBZF (CREB/ATF bZIP transcription factor)
